# TAN-ALMURSHEDI SYNDROME

Organism: Homo sapiens
Source: Rat Genome Database disease ontology annotations
Evidence codes: IAGP association of genotype and phenotype

This disease is an autosomal recessive neurodevelopmental disorder characterized by intrauterine growth retardation, poor overall growth with short stature and microcephaly, hypotonia, global developmental delay with impaired intellectual development, poor or absent speech, spasticity, and dysmorphic facial features.

Genes annotated directly (1):
- DRG1 (developmentally regulated GTP binding protein 1): IAGP from OMIM; IAGP from ClinVar PMID:25741868

Identifier: DOID:9007532
Synonyms: TANALS
Parent terms: is a Neurodevelopmental Disorders; is a Multiple Abnormalities
